Organism: Rattus norvegicus
Source: miEAA, miRWalk GO mature

microRNAs (2):
rno-miR-25-3p rno-miR-92b-3p

microRNA set: GO0016175 superoxide generating nadph oxidase activity
